microRNA set: UGUAGGG
Species: Mus musculus
Database: miEAA, miRBase Seed family mature

microRNAs (1):
mmu-miR-135b-3p
